Organism: Homo sapiens
Source: miEAA, GO Annotations indirect mature

microRNAs (104):
hsa-let-7c-3p hsa-miR-181a-2-3p hsa-miR-8054 hsa-miR-519a-5p hsa-miR-3123 hsa-miR-208a-3p hsa-miR-183-5p hsa-miR-548av-5p hsa-miR-4733-5p hsa-miR-1271-5p hsa-miR-324-5p hsa-miR-520g-5p hsa-miR-517-5p hsa-miR-126-3p hsa-miR-135b-5p hsa-miR-132-5p hsa-miR-548k hsa-miR-27a-3p hsa-miR-6079 hsa-miR-520h hsa-miR-3928-5p hsa-miR-942-5p hsa-miR-1253 hsa-miR-891a-5p hsa-miR-520c-5p
hsa-miR-941 hsa-miR-544a hsa-miR-215-5p hsa-miR-8087 hsa-miR-27b-3p hsa-miR-222-3p hsa-miR-593-5p hsa-miR-106b-3p hsa-miR-519c-5p hsa-miR-3658 hsa-miR-130b-5p hsa-miR-96-5p hsa-miR-523-5p hsa-miR-4764-3p hsa-miR-4284 hsa-miR-520g-3p hsa-miR-485-5p hsa-miR-935 hsa-miR-98-5p hsa-miR-518e-5p hsa-miR-499a-5p hsa-miR-30a-5p hsa-miR-519b-5p hsa-miR-192-5p hsa-let-7b-5p
hsa-miR-522-5p hsa-miR-641 hsa-miR-376a-5p hsa-miR-4753-3p hsa-miR-182-5p hsa-miR-526a-5p hsa-miR-107 hsa-miR-208b-3p hsa-miR-9-5p hsa-miR-5693 hsa-miR-153-3p hsa-miR-486-5p hsa-miR-132-3p hsa-miR-15b-5p hsa-miR-215-3p hsa-miR-4755-3p hsa-miR-1251-5p hsa-miR-6715a-3p hsa-miR-186-5p hsa-miR-370-3p hsa-miR-5000-5p hsa-miR-6809-3p hsa-miR-186-3p hsa-miR-3925-5p hsa-miR-15a-5p
hsa-miR-499a-3p hsa-miR-7856-5p hsa-miR-34c-3p hsa-miR-200c-3p hsa-miR-24-3p hsa-miR-93-5p hsa-miR-26b-5p hsa-miR-4282 hsa-miR-3617-5p hsa-miR-223-3p hsa-miR-499b-3p hsa-miR-339-3p hsa-miR-562 hsa-miR-8060 hsa-miR-30e-3p hsa-miR-127-5p hsa-miR-381-3p hsa-miR-9-3p hsa-miR-3177-5p hsa-miR-21-5p hsa-miR-6806-3p hsa-miR-196a-5p hsa-miR-4435 hsa-miR-376a-3p hsa-miR-518f-5p
hsa-miR-135a-5p hsa-miR-543 hsa-miR-518d-5p hsa-miR-335-5p

microRNA set: cellular response to cold (GO:0070417)
